Gene list: Cytosol
Species: Homo sapiens
Database: Harmonizome dataset COMPARTMENTS Text-mining Protein Localization Evidence Scores 2025
Description: The part of the cytoplasm that does not contain organelles but which does contain other particulate matter, such as protein complexes. (Gene Ontology, GO_0005829)
Link: http://amigo.geneontology.org/amigo/term/GO:0005829
Set type: cellular component
Association: protein-cellular component associations from automated text-mining of biomedical literature
Measurement: association by text-mining

Genes (1000):
IL1B, GPT, INS, CASP1, IL6, TNF, IL18, CYCS, TTF2, AKT1, CASP3, MTOR, GAPDH, IFNG, CD4, BCL2, TP53, TLR4, F3, CD8A, PIK3CA, IL10, MB, TSC2, NFKBIA,
PIK3CG, PIK3CB, ACE, AIM2, GSDMD, IL1A, GPT2, NFKB1, CASP9, TGFB1, CASP8, BAX, NLRC4, RIGI, GCG, CXCL8, CCL2, DNAH8, NLRP1, MYD88, MYC, IKBKB, HIF1A, CALM3, HSPA4,
IFNB1, APAF1, CHUK, HSP90AA1, CGAS, TLR2, HMOX1, STAT3, HSP90AB1, IRF3, CTNNB1, CALML3, DPP4, CALML6, CALML5, CALML4, BCL2L1, TBL1X, EGFR, JUN, ANXA5, HAMP, PYCARD, NPPB, HBB,
TFRC, SLC5A2, IL2, PPARG, IL4, SRC, IFNA1, LEP, ADIPOQ, MAPK3, GPX3, GLP1R, IFIH1, TLR3, GPX2, HBA2, PTEN, CD274, GPX7, GPX5, GPX6, GPX8, IGF1, CKB, BECN1,
CKM, CKMT1B, IKBKG, HBA1, CKMT2, SIRT1, TLR9, ESR1, EGF, PIK3C3, PTGS2, JAK2, RIPK1, HBE1, CSF2, TBK1, GSK3B, NFE2L2, CYBB, PARP1, ERBB2, ICAM1, MPO, PKM, RPS6KB1,
MAVS, NOD2, SREBF1, MMP9, RELA, KEAP1, PTPRC, HMGB1, TRAF6, TNFRSF1A, ATP12A, ATP4A, ATG5, BRAF, TLR7, APOE, H6PD, ITGAM, PRKACB, PRKACG, RHEB, CCND1, CSF3, CEACAM5, STAT1,
CD34, B2M, ACLY, MEFV, RIPK3, DIABLO, IL1R1, MLKL, SCARB1, NCF1, CD36, PPARGC1A, SLCO6A1, RYR2, SCARB2, TXNIP, CTSB, PPARA, SQSTM1, CCL5, FN1, CALR, APP, SLC2A4, ACE2,
REL, VDAC1, INSR, ULK1, IDH1, HSPA5, ITPR1, CREB1, IL13, NLRP6, CD19, ATG7, NOD1, ITPR3, RELB, FADD, VCAM1, APOB, XIAP, TSC1, CTLA4, EIF2AK2, EDN1, NCF2, PINK1,
CD163, MYH14, HSPA8, HPGDS, GSR, LAMP1, RHOA, BCL2L11, SNCA, FASLG, IRS1, KIT, RYR1, FOXO1, IDH2, SOD1, HMGCR, FOXP3, SLC2A1, CTSS, EIF2AK3, ABL1, XDH, MCL1, CST3,
RPTOR, MAP1LC3B, IRF7, CD44, MAPK8, GSDMA, HSPD1, CCL3, H3-4, POMC, ATM, VWF, CD86, FOXO3, H3-5, H3-7, ACO1, ITGAX, FCGR3B, LOC124905743, BDNF, CXCL1, CD40, CANX, DNM1L,
NQO1, NOX4, AHR, MLH1, SYK, CD68, IRAK1, ERN1, DHX58, ATF6, FOS, XBP1, APOA1, EIF4E, IL33, STIM1, SERPINE1, HDAC9, IFI16, MFN2, HBD, PLG, GOT2, STK11, LDHA,
MGAM, CYBA, CD80, CASP7, PLA2G4A, KNG1, GABARAPL1, PPIG, ACACA, PGR, SOD2, PECAM1, NCF4, PDCD1, CASP5, GABARAPL2, CDKN2A, LTF, NFKB2, COX4I1, ATG12, RRM2, CD38, CTSD, IKBKE,
CXCR4, EIF4EBP1, MDM2, C3, JAK1, LMNB1, GLRX, MMP2, BIRC5, PRTN3, TOMM20, HSPB3, GZMB, DNTT, ACO2, DNAJB1, PFKFB3, MT1E, MCU, LCN2, IL5, IFNAR1, PRKN, CAV1, BIRC2,
CDC42, NAIP, GPX4, PLAT, SIRT3, BCL11A, IDO1, RRM1, CSF1, CYP3A4, TLR5, SCD, CFLAR, CD28, TRADD, CCL4, EPAS1, MSH6, NRAS, TFEB, MSH2, TJP1, IFNA2, SELE, MAP2K1,
ATG16L1, IL22, SERPINC1, P2RX7, NCAM1, ERVW-1, KDR, NOX1, TLR8, PGK1, NLRP12, PLEK, IL3, PLEK2, MRC1, PFKM, CXCL12, BRCA1, PIK3C2A, PDE5A, HPX, PCNA, GSDME, RAB5A, TRAF3,
MAP3K5, G6PC1, FLT3, PANX1, PMS2, NR3C2, LOC102724560, CCR2, AIF1, FIS1, EIF2S1, CP, NEK7, FASN, CD63, CA2, AGER, CASP4, HSP90B1, BCR, CDPF1, NPPA, CD40LG, CD33, SLC11A2,
NGF, CXCL9, LPL, AXIN1, LOX, PMAIP1, SERPINA1, CFTR, RPS6, CDK2, CDK4, PRKCA, MAPK1, CD5, IL15, ARG2, CYP1A1, TARDBP, ADAMTS13, EIF4G1, OCLN, PNPLA2, LCK, TNFSF11, RETNLB,
MFN1, NR3C1, IGF1R, CYP2E1, IRF1, EEF2, HSPB1, VCP, ERVFRD-1, RPS6KB2, HSPE1, MAPT, ERV3-1, EPOR, NLRP3, TLR1, CLEC7A, IRAK4, IL7, SEC61A1, ELANE, TNFRSF10B, BNIP3, ISG15, CDK1,
TNFRSF10A, DICER1, MYB, STUB1, FABP4, CPT1A, HSPA9, RETN, TFAM, GLB1, GHRL, ENO2, RABIF, DUOX1, LIPE, TET2, STAT5B, ENTPD1, GFAP, EP300, ALK, RICTOR, SMAD2, EGLN1, TRPV1,
TCHP, GOLPH3, PTPN11, FGF7, SMAD4, CTRL, PPIF, FURIN, GATA1, FGF4, ARRB2, TNFSF10, MUC1, CCR5, SST, BTK, ATG3, STAT5A, SMAD3, TRIM21, HRAS, CYGB, CA9, PRL, TAB2,
ALDH7A1, ABCA1, SREBF2, SIRT2, ORAI1, PCK1, DHFR, CA1, HPRT1, RAC2, CD9, LGALS4, DDIT3, ANPEP, TXNRD1, TYMS, NAMPT, G6PC2, GRB2, G6PC3, GNAQ, FYN, SHBG, HSPB2, HAVCR2,
IFNA17, FGF10, SLC2A2, PLA2G2A, SNAI1, MAP3K7, FGF9, EIF4A1, FGF3, ITGA2B, CTRB1, LYN, FGF8, FGF5, NFS1, FGF17, CS, HDAC1, SDHC, CTRB2, MX1, ADA, MAF, FGF18, NGB,
FGF20, CD47, CCNL2, STING1, UCP2, MAP1S, P2RY12, FGF16, NR1H4, ABCB1, CD81, FGF6, CYLD, CASP2, CTSL, FGF22, ADCY10, MAP1B, TPI1, LAMP2, GSTM1, CHEK1, XPO1, DNMT1, ARRB1,
EEA1, LMNA, OGA, IFNA4, HDAC6, CEBPA, MAPK14, ACSS2, GJA1, BCHE, DGAT1, FGF23, IL1RN, PHGDH, SLC40A1, REEP5, PRDX2, EIF4A2, H2BC21, TIMP1, CALCOCO2, ENDOG, CARD8, SDC1, RPS6KA1,
CASP6, NFKBIB, PLIN1, MYOM2, OXT, CXCL2, SOX2, SOCS3, TMPRSS2, BCL10, TSG101, THPO, SELL, FKBP1A, CYP1A2, MFF, SPI1, ATF4, GSTP1, PARK7, IREB2, ADRB2, GCLC, AGTR1, RB1CC1,
UCP1, DNMT3A, ESR2, HTRA2, HBG1, THBD, BGLAP, FGF21, DCK, HSPA1B, KCNJ11, NF1, TAC1, PRKG1, CDH2, NTRK1, BIRC3, ACOX1, ABCG2, POTEF, SPHK1, ATG13, KCNA3, NOTCH1, FTH1,
VCL, FCGR1A, AKR1B1, NLRP7, PLCG1, OPTN, HFE, RIPK2, GLUL, PTGES, STAT2, CSF1R, NPM1, RET, CCN2, ASXL1, MMP3, ORM1, IFIT1, RRM2B, CX3CR1, PCDHB16, SOCS1, CYP24A1, IFNA6,
AKT2, RAB11A, IFNA13, CCL20, ANXA1, EZH2, PPIA, PTPN1, IFNA5, PCSK9, TXN2, CCR7, EIF2AK4, PDGFRB, CD69, IFNA8, LY96, IFNA10, IFNA14, IFNA21, IFNA7, CUL3, IFNA16, KLF1, SDHB,
CCNB1, PPARD, XPR1, ISCU, EEF1A1, RUNX1, ORM2, CDH5, RUNX2, CXCR2, POU5F1, PF4, AKT1S1, MAOA, MMUT, LAG3, SLC9A1, PRKDC, UGT1A6, TH, LDLR, F7, AGO2, POLE, UGT1A1,
NT5E, STAT6, MAOB, ATG14, IAPP, NFATC1, TYK2, IDO2, CCNA2, RBFOX3, TNFAIP3, BLVRA, KITLG, FLT1, BACE1, PROM1, EPCAM, PTGES3, TCP1, TERT, CDKN1B, TLR6, PLIN2, NFE2, PTK2,
MLST8, UGT1A4, HLA-A, IRS2, CD300C, SLC35A2, PCSK1, ARF1, LOC102723407, MMEL1, CD276, GLS2, ZAP70, MAP1LC3A, CD2, E2F1, UGT1A7, CD7, ELAVL1, SGK1, PRDX1, IGF2, CACNA1C, RTL10, BRCA2,
SULT1A1, SYP, UGT1A8, BTRC, UGT1A10, TRPC1, ESX1, ALAS2, FFAR2, CXCR3, SLC30A10, FXN, CD22, PMM2, NLRP2, ALDH1A1, GDF15, FUS, DUOX2, MALT1, EIF5B, DROSHA, S100B, SLC18A2, CARD9,
SHMT1, KLF4, TRIM25, FCGR2A, BCL2A1, ANXA2, BCL2L2, NBR1, DGAT2, SLC30A8, CAMKK2, ATP2A2, TRPV4, KLRK1, EGR1, NOX5, ALAD, SIRT6, DDX41, SLC2A3, TG, RAD51, ATP7A, MTHFR, ADAM17,
PRKD1, GABARAP, WNT3A, PCK2, DHFR2, RAPGEF3, PSEN1, FABP1, NLRC5, GBA1, ACSS1, ZUP1, PDGFRA, DDX53, CA12, TBP, ITGAE, TBX21, EGLN3, TREM2, NANOG, TAB1, FBL, TRPC6, SLC5A1,
RAPGEF4, SHMT2, FGFR1, ZBP1, CD55, FUT4, KAT2B, THY1, BSG, THBS1, HDAC2, FKBP4, PDCD1LG2, ITGB2, PYGL, BNIP3L, EGLN2, PDIA3, ACHE, ALDH2, CYB5A, HAVCR1, HMOX2, CXCL11, CCL11,
ABCC8, TNFSF13B, CREBBP, RNASEL, PYGM, CX3CL1, FECH, TRAT1, GATA3, CDK5, CD209, CA7, PGK2, CA3, HDAC3, SHC1, EIF1, HBG2, BCL6, TPM3, CDK6, GCLM, CYP2B6, SDHA, SLC6A3,
DDIT4, FGF13, CPT2, PYGB, ARHGDIA, NFKBIE, PTPRN, COL1A1, APEX1, IRF9, TBC1D7, PRG2, OAS1, CLDN1, HLA-B, MDH2, CD79A, PFKP, TGFA, YAP1, CCNA1, ZEB1, SLC16A3, CTSG, IGFBP3,
PRDX3, CLU, TYR, CASR, IL6R, FCGR2B, SAMHD1, ENG, TRPA1, CD24, GUSB, CYP2C9, HBS1L, CA4, CAMK4, CYB5B, ACSL4, SPHK2, JAK3, ATF3, IRF5, IL9, RACK1, SHH, GZMA,
DVL1, TOMM70, GSDMB, AMY2A, SOD3, IL7R, P2RY2, A2M, LRRK2, TOMM40, TK2, PYDC1, TXNRD2, PTGS1, TGFBR2, PEX5, ALPL, RARA, CARD11, F8, IL2RA, MTR, LOC107987479, PLCG2, CFL2,
ACSL1, PYY, ITGB3, NPY, TANK, PTK2B, GAST, FTL, ITGB1, CD59, CYP19A1, CYP2C19, PLK1, CA14, CA13, CD1D, KCNMA1, PLAU, BBC3, TSPO, CD27, SIRT5, STIM2, SKP1, PXDN
